negative regulation of platelet-derived growth factor receptor signaling pathway
Sus scrofa, Gene Ontology annotations

Any process that stops, prevents, or reduces the frequency, rate or extent of the platelet-derived growth factor receptor signaling pathway.

Identifier: GO:0010642
Synonyms: negative regulation of platelet-derived growth factor receptor signalling pathway
Parent terms: is a negative regulation of signal transduction; is a regulation of platelet-derived growth factor receptor signaling pathway
Regulates: negatively regulates platelet-derived growth factor receptor signaling pathway
Child terms with annotated genes: negative regulation of platelet-derived growth factor receptor-beta signaling pathway (1)
Aspect: biological process
Evidence codes: IBA biological aspect of ancestor; IEA electronic annotation; ISS sequence or structural similarity

Genes annotated directly (2):
- ADIPOQ (adiponectin, C1Q and collagen domain containing): involved in, IBA; IEA
- APOD (apolipoprotein D): involved in, ISS

Genes annotated directly: involved in, IEA (4):
APOE SNCA PTGIR PTPRJ

Further genes annotated to more specific terms (1):
MYOCD
